Gene set: protein localization to organelle (GO:0033365)
Species: Caenorhabditis elegans
Database: WormEnrichr library GO Biological Process 2018
Set type: genes annotated to a Gene Ontology biological process

Genes (25):
- alx-1 (Apoptosis-linked gene 2-interacting protein X 1)
- arl-6 (ADP-ribosylation factor-like protein 6)
- asna-1 (ATPase asna-1)
- bbs-1 (BBSome complex member BBS1)
- cee-1 (Get4 family protein)
- daf-10 (Intraflagellar transport protein 122 homolog)
- ift-139 (Tetratricopeptide repeat protein 21 homolog)
- ift-20 (Intraflagellar transport protein 20 homolog)
- ifta-1 (Anaphase-promoting complex subunit 4-like WD40 domain-containing protein)
- kpc-1 (Furin-like protease kpc-1)
- ldb-1 (LIM domain-binding protein 1;LIM interaction domain-containing protein)
- lin-56 (Protein lin-56)
- lpin-1 (LNS2/PITP domain-containing protein)
- pph-5 (Serine/threonine specific protein phosphatases domain-containing protein;Serine/threonine-protein phosphatase 5)
- rack-1 (Small ribosomal subunit protein RACK1)
- rsa-1 (Serine/threonine-protein phosphatase 2A regulatory subunit rsa-1)
- rsa-2 (Regulator of spindle assembly protein 2)
- smo-1 (Small ubiquitin-related modifier)
- spd-5 (Spindle-defective protein 5)
- tfg-1 (Protein tfg-1)
- tub-1 (Tubby protein homolog 1)
- tub-2 (Tubby C-terminal domain-containing protein)
- unc-112 (Protein unc-112)
- unc-68 (Ryanodine receptor)
- Y54E10BR.2 (ADP-ribosylation factor-related protein 1)
